Phenotype: h+ specific sterility
Species: Schizosaccharomyces pombe
Database: PomBase single-locus phenotype annotations
Description: A cellular process phenotype in which conjugation does not occur in cells of the h+ mating type.
Identifier: FYPO:0004174
Synonyms: h+-specific sterility; h-plus-specific sterility
Parent terms: is a sterile

Genes whose perturbation gives this phenotype (3):
- map1 (DNA-binding transcription factor, MADS-box Map1): map1delta (deletion, cell growth assay) PMID:9003326; map1delta (deletion, cell growth assay) PMID:8668157
- map3 (pheromone M-factor receptor Map3): map3delta (deletion, cell growth assay) PMID:8380233
- mat2-Pc (silenced P-specific polypeptide Pc): mat2-Pcdelta (deletion, Other) PMID:7651414
